olanzapine
Rattus norvegicus, DrugCentral

Targets (19):
- Adra1a (adrenoceptor alpha 1A): pIC50 7.19; gpcr
- Adra1b (adrenoceptor alpha 1B): pKi 7.678; gpcr
- Adra2a (adrenoceptor alpha 2A): pKi 5.54; gpcr
- Adra2b (adrenoceptor alpha 2B): pKi 5.54; gpcr
- Adra2c (adrenoceptor alpha 2C): pKi 5.54; gpcr
- Chrm1 (cholinergic receptor, muscarinic 1): pKi 7.66; gpcr
- Drd1 (dopamine receptor D1): pKi 7.7; gpcr
- Drd2 (dopamine receptor D2): pKi 7.9; gpcr
- Drd3 (dopamine receptor D3): pKi 7.41; gpcr
- Drd4 (dopamine receptor D4): pKi 7.3; gpcr
- Hrh1 (histamine receptor H 1): pKi 9.52; gpcr
- Htr1a (5-hydroxytryptamine receptor 1A): pKi 6.21; gpcr
- Htr1b (5-hydroxytryptamine receptor 1B): pKi 6.364; gpcr
- Htr2a (5-hydroxytryptamine receptor 2A): pKi 8.4; gpcr
- Htr2b (5-hydroxytryptamine receptor 2B): pKi 7.92; gpcr
- Htr2c (5-hydroxytryptamine receptor 2C): pKi 7.92; gpcr
- Htr6 (5-hydroxytryptamine receptor 6): antagonist; pKi 8.6; gpcr
- Htr7 (5-hydroxytryptamine receptor 7): antagonist; pKi 7; gpcr
- Slc6a2 (solute carrier family 6 member 2): pKi 5.7; transporter
